# inositol phosphate metabolic process (GO:0043647)

Organism: Drosophila melanogaster
Source: FlyEnrichr library GO Biological Process GeneRIF Predicted zscore
Set type: genes predicted for the term from their co-expression with genes already linked to it

Genes (31):
- Apc (APC-like)
- babo (baboon)
- cnk (connector enhancer of ksr)
- Dark (Death-associated APAF1-related killer)
- disp (dispatched)
- gig (gigas)
- Gprk2 (G protein-coupled receptor kinase 2)
- Hcs (Holocarboxylase synthetase)
- Hem (HEM-protein)
- Ire1 (Inositol-requiring enzyme-1)
- Kdm2 (Lysine demethylase 2)
- kibra (kibra)
- l(2)gd1 (lethal (2) giant discs 1)
- Madm (MLF1-adaptor molecule)
- mib1 (mind bomb 1)
- mop (myopic)
- Opa1 (Optic atrophy 1)
- par-1 (par-1)
- Pi3K59F (Phosphatidylinositol 3-kinase 59F)
- Pkn (Protein kinase N)
- puc (puckered)
- RhoGEF2 (Rho guanine nucleotide exchange factor 2)
- Sara (Smad anchor for receptor activation)
- SCAR (SCAR)
- Slik (Sterile20-like kinase)
- Sos (Son of sevenless)
- spg (sponge)
- SREBP (Sterol regulatory element binding protein)
- Swip-1 (Swiprosin-1)
- mTor (mechanistic Target of rapamycin)
- Uvrag (UV-resistance associated gene)
